GO term: dehydro-L-gulonate decarboxylase activity
Species: Xenopus laevis
Database: Gene Ontology annotations
Description: Catalysis of the reaction: 3-dehydro-L-gulonate + H+ = L-xylulose + CO2.
Identifier: GO:0047842
Parent terms: is a carboxy-lyase activity
Aspect: molecular function
Evidence codes: IEA electronic annotation

Genes annotated directly (1):
- bkgd.L (beta-keto-L-gulonate decarboxylase L homeolog): enables, IEA
